# Hematopoietic System

Organism: Homo sapiens
Source: miEAA, miRWalk Organs mature

microRNAs (2):
- hsa-miR-124-3p
- hsa-miR-155-5p
